# hepoxilin-epoxide hydrolase activity

Organism: Mus musculus
Source: Gene Ontology annotations
Aspect: molecular function
Evidence codes: ISO sequence orthology; ISS sequence or structural similarity

Catalysis of the reaction: (5Z,9E,14Z)-(8x,11R,12S)-11,12-epoxy-8-hydroxyicosa-5,9,14-trienoate + H2O = (5Z,9E,14Z)-(8x,11x,12S)-8,11,12-trihydroxyicosa-5,9,14-trienoate.

Genes annotated directly (2):
- Alox12 (arachidonate 12-lipoxygenase): enables, ISS
- Alox15 (arachidonate 15-lipoxygenase): enables, ISO

Identifier: GO:0047977
Parent terms: is a epoxide hydrolase activity
